# GOCC_AUTOLYSOSOME_MEMBRANE

Organism: Mus musculus
Source: MSigDB 2026.2.Mm, GO cellular component

autolysosome membrane

Members (7):
H2-Eb1 Rab39b Rab30 H2-Eb2 Stx17 Rab39 Plekhm1

Exact source: GO:0120281
